Relations of Homo sapiens TIGD4 in curated interaction databases, through Pathway Commons

TIGD4 interacts with ASCC3 (BioGRID) [PMID 34133714]; FRG1 (BioGRID) [PMID 34133714]; HOXD4 (IntAct/BioGRID) [PMID 20211142]; KIFBP (IntAct/BioGRID) [PMID 26186194, 28514442, 33961781]; RNF123 (BioGRID) [PMID 29676528]; S100B (BioGRID) [PMID 33961781]; TRAF2 (IntAct/BioGRID) [PMID 32296183].